Organism: Drosophila melanogaster
Source: FlyBase phenotype annotations (phenotypic class, or the anatomical structure affected)

Genes whose perturbation gives this phenotype (1):
- vnd (ventral nervous system defective): vnd<6> (embryonic stage 11) PMID:17038517

Phenotype: Pcv8 neuroblast
Neuroblast 8 of the ventral central protocerebrum.
Identifier: FBbt:00006005
Parent terms: is a ventral central protocerebral neuroblast
